Compound: sunepitron
Species: Homo sapiens
Database: DSigDB
Evidence: Therapeutic Target Database

Inhibitor (4):
- ADRA1A (adrenoceptor alpha 1A)
- ADRA1B (adrenoceptor alpha 1B)
- ADRA1D (adrenoceptor alpha 1D)
- HTR1A (5-hydroxytryptamine receptor 1A)
